Compound: Atuliflapon
Species: Homo sapiens
Database: Probes & Drugs

Targets (6):
- ABCC2 (ATP binding cassette subfamily C member 2): cellular pActivity 4.13
- ALOX5AP (arachidonate 5-lipoxygenase activating protein): biochemical pActivity 8.2; cellular pActivity 8.2
- ABCB11 (ATP binding cassette subfamily B member 11): cellular pActivity 4.13
- FEN1 (flap structure-specific endonuclease 1): biochemical pActivity 8.2
- SLCO1B1 (solute carrier organic anion transporter family member 1B1): cellular pActivity 5.64
- ALOX5 (arachidonate 5-lipoxygenase): biochemical pActivity 8.2
